Organism: Homo sapiens
Source: singleCellBase
Tissue: Intestine

Markers, PMID 33406409 (8):
ACTG2, TAGLN, IGFBP7, FOXF2, ACTC1, IGFBP2, HOXC8, MYH11

Markers, PMID 33406409 (8):
ACTG2, FOXF2, TAGLN, AHK2, MYH11, ACTC1, PNCK, MORN5

Markers, PMID 33406409 (8):
IGF1 ACTC1 FOXF2 TAGLN PLCG2 ACTG2 MYH11 NPNT

Markers, PMID 33406409 (8):
ACTC1, ACTG2, FOXF2, MOXD1, MYH11, PLN, TAGLN, TMEM158

Markers, PMID 33406409 (8):
- ACTC1 (actin alpha cardiac muscle 1)
- ACTG2 (actin gamma 2, smooth muscle)
- FOXF2 (forkhead box F2)
- HMGCS1 (3-hydroxy-3-methylglutaryl-CoA synthase 1)
- KRT17 (keratin 17)
- MYH11 (myosin heavy chain 11)
- PMAIP1 (phorbol-12-myristate-13-acetate-induced protein 1)
- TAGLN (transgelin)

Cell type: Inner muscularis, Intestine
Subtypes: Proximal IM; Distal IM; Proximal MM; Distal MM; IM PMAIP1+
Papers: Spatiotemporal analysis of Human intestinal development at single-cell resolution
